Organism: Homo sapiens
Source: Harmonizome dataset GeneRIF Biological Term Annotations
Set type: biological term
Association: gene-biological term associations from literature-supported statements describing functions of genes
Measurement: association by literature curation

Genes (47):
- CHEK1 (checkpoint kinase 1)
- CDK1 (cyclin dependent kinase 1)
- TRPM2 (transient receptor potential cation channel subfamily M member 2)
- BCR (BCR activator of RhoGEF and GTPase)
- PER3 (period circadian regulator 3)
- EEF2 (eukaryotic translation elongation factor 2)
- RORA (RAR related orphan receptor A)
- SAT1 (spermidine/spermine N1-acetyltransferase 1)
- CACNG2 (calcium voltage-gated channel auxiliary subunit gamma 2)
- CREB1 (cAMP responsive element binding protein 1)
- GNB3 (G protein subunit beta 3)
- FYN (FYN proto-oncogene, Src family tyrosine kinase)
- FAT1 (FAT atypical cadherin 1)
- GSK3B (glycogen synthase kinase 3 beta)
- BDNF (brain derived neurotrophic factor)
- TIMELESS (timeless circadian regulator)
- DRD2 (dopamine receptor D2)
- MMP9 (matrix metallopeptidase 9)
- HTR2A (5-hydroxytryptamine receptor 2A)
- DRD3 (dopamine receptor D3)
- GRIN2B (glutamate ionotropic receptor NMDA type subunit 2B)
- SYN2 (synapsin II)
- NEDD4L (NEDD4 like E3 ubiquitin protein ligase)
- COMT (catechol-O-methyltransferase)
- ASIC2 (acid sensing ion channel subunit 2)
- BMAL1 (basic helix-loop-helix ARNT like 1)
- MAOA (monoamine oxidase A)
- SLC6A4 (solute carrier family 6 member 4)
- APP (amyloid beta precursor protein)
- IDH2 (isocitrate dehydrogenase (NADP(+)) 2)
- DGKH (diacylglycerol kinase eta)
- NR1D2 (nuclear receptor subfamily 1 group D member 2)
- SLC6A3 (solute carrier family 6 member 3)
- DRD1 (dopamine receptor D1)
- IGF1 (insulin like growth factor 1)
- CLOCK (clock circadian regulator)
- IGFBP2 (insulin like growth factor binding protein 2)
- GADL1 (GAD like acidic amino acid decarboxylase 1)
- TCF7L2 (transcription factor 7 like 2)
- PIK3CA (phosphatidylinositol-4,5-bisphosphate 3-kinase catalytic subunit alpha)
- ACP1 (acid phosphatase 1)
- SLC13A5 (solute carrier family 13 member 5)
- PDLIM5 (PDZ and LIM domain 5)
- PRKCA (protein kinase C alpha)
- SIX1 (SIX homeobox 1)
- NR1D1 (nuclear receptor subfamily 1 group D member 1)
- CRTC1 (CREB regulated transcription coactivator 1)

Gene list: lithium
